Organism: Homo sapiens
Source: Gene Ontology annotations
Aspect: biological process
Evidence codes: IDA direct assay

Genes annotated directly (1):
- LCT (lactase): involved in, IDA PMID:12594539

GO term: quercetin catabolic process
The chemical reactions and pathways resulting in the breakdown of quercetin.
Identifier: GO:1901733
Synonyms: quercetin breakdown; quercetin catabolism; quercetin degradation
Parent terms: is a flavonoid catabolic process; is a flavone metabolic process
